acetate ester transport
Sus scrofa, Gene Ontology annotations

The directed movement of an acetate ester into, out of or within a cell, or between cells, by means of some agent such as a transporter or pore.

Identifier: GO:1901374
Parent terms: is a transport
Child terms with annotated genes: acetylcholine transport (4)
Aspect: biological process
Evidence codes: IEA electronic annotation

Genes annotated directly (1):
- SLC22A4 (solute carrier family 22 member 4): involved in, IEA

Further genes annotated to more specific terms (4):
- SLC18A3 (solute carrier family 18 member A3)
- SLC22A1 (solute carrier family 22 member 1)
- SLC22A2 (solute carrier family 22 member 2)
- SLC44A4 (solute carrier family 44 member 4)
